Relations of Homo sapiens CD55 in MSigDB transcription factor motif sets, through Pathway Commons

CD55 has its expression controlled by CEBPA; EN1; NF1; PAX4; SP1.